Organism: Saccharomyces cerevisiae S288C
Source: Saccharomyces Genome Database phenotype annotations

Genes whose perturbation gives this phenotype (1):
- YBT1 (bile acid-transporting ATPase YBT1): null, classical genetics, ATP-dependent transport assayed using vacuolar subfractions PMID:9182565

Phenotype: small molecule transport: decreased (taurocholate)
Parent terms: is a small molecule transport: decreased
